# Human Astro L1-6 FGFR3 AQP1

Organism: Homo sapiens
Source: Enrichr library Allen Brain Atlas 10x scRNA 2021
Set type: marker genes of a cell type
Resource: https://portal.brain-map.org/

Up-regulated or higher (45):
BCAN GASK1A CST3 PRDX6 MACF1 PFKFB2 PSD2 DDX17 ABLIM1 ITPKB ID2 GPC5 PPP2R2B RHOB GLIS3 APC2 ARHGEF4 GRAMD2B RFX4 WWOX MT3 XIST SORBS1 LOC101928323 HSPB8
DOCK7 SLC1A2 KCNN3 NEBL C2orf72 AMZ2 HSPA1A ZHX2 CNTN1 LOC105375405 BCKDHB JUN CLU TJP2 POFUT3 TNC MIR9-1HG BAZ2B ADGRV1 ADAMTS9

Down-regulated or lower (707):
ABI2, ACACA, ACAP2, ACSL3, ACSL6, ACTB, ACTR3C, ADD1, ADGRL3, ADK, ADNP, AFDN, AGBL4, AGO3, AHI1, AIG1, AKAP6, AKAP9, AKT3, ANKAR, ANKIB1, ANKRD10, ANKRD11, ANKRD12, ANKRD17,
ANKRD26, ANKRD28, ANKRD36, ANKRD36C, ANKS1B, ANO5, AOPEP, APC, APOO, APP, ARB2A, ARGLU1, ARHGAP21, ARHGAP32, ARHGEF12, ARID1B, ARID4B, ARIH1, ARMC2, ARNT2, ASAP1, ASH1L, ASTN1, ATAD2B, ATG7,
ATM, ATN1, ATP13A3, ATP1B1, ATP2A2, ATP2B2, ATP2C1, ATP6V1H, ATRN, ATRX, ATXN1, ATXN10, ATXN2, AUH, AVL9, BABAM2, BBS9, BCAS3, BCLAF1, BICD1, BIRC6, BLTP1, BMPR2, BPTF, BRAF,
BRD10, BRINP1, BRINP3, BRWD1, BTBD9, BTRC, C1orf21, CACNA1C, CACNB2, CACNB4, CADPS, CALM1, CALM2, CAMK1D, CAMK2B, CAMSAP2, CAMTA1, CBFA2T2, CCAR1, CCDC14, CCDC7, CCDC88A, CCDC91, CCNY, CCSER2,
CDC14B, CDC42BPA, CDK13, CDK14, CDKAL1, CELF2, CEP112, CEP170, CEP350, CEP85L, CERS6, CHCHD3, CHD2, CHD6, CHD9, CHL1, CHPT1, CLASP1, CLASP2, CLEC16A, CLIP1, CLOCK, CLTC, CNKSR2, CNOT2,
CNOT4, CNTN3, COG5, COMMD10, COP1, CPEB3, CPEB4, CPLANE1, CREBBP, CSNK1A1, CSRNP3, CSTPP1, CTDSPL, CTIF, CTTN, CUL3, CUL5, CYFIP2, DAAM1, DCAF5, DCLK1, DCUN1D4, DDX5, DENND1A, DENND4A,
DENND4C, DENND5B, DGKB, DICER1, DIP2B, DIP2C, DIPK1A, DKK3, DLG1, DLG2, DMD, DMTF1, DMXL1, DNAAF9, DNAJC1, DNM1L, DOCK3, DPP6, DPP8, DRC8, DYM, DYNC1H1, DYNC2I1, DYNLL1, DYRK1A,
DZIP3, EFNA5, EHBP1, EHMT1, EIF4A2, EIF4G3, ELP4, EML6, ENAH, ENO2, ENOX1, EPC1, EPS15, ERC1, ERCC6L2, ESRRG, EVI5, EXOC4, EXOC6B, EXT1, FAAH2, FAF1, FAM168A, FAM171B, FAR1,
FARS2, FBXL17, FBXL20, FBXO11, FBXW7, FCHSD2, FER, FLRT2, FNBP4, FNDC3A, FNIP1, FOXJ3, FOXN3, FOXO3, FOXP1, FRMD4A, FRMD5, FRS2, FRYL, FTH1, FTL, FTO, FTX, FUT8, FXR1,
GARNL3, GATAD1, GIGYF2, GLG1, GNAO1, GNAQ, GNAS, GOLGA4, GOLGA8A, GOLGA8B, GOLM2, GPATCH8, GPBP1, GPI, GRIA2, GRIA4, GRID1, GRID2, GRIP1, GSK3B, GUSBP1, HDAC8, HECTD1, HECTD4, HERC1,
HERC4, HIVEP3, HMBOX1, HMGCLL1, HMGN1, HMGN3, HNRNPA2B1, HNRNPC, HNRNPD, HNRNPDL, HNRNPU, HOOK3, HP1BP3, HS2ST1, HSD17B12, HSP90AB1, HUWE1, IGF1R, IMMP2L, INO80D, INTS10, INVS, ITCH, ITFG1, ITM2B,
ITSN1, ITSN2, JAKMIP2, JARID2, JMJD1C, JPX, KALRN, KANSL1, KANSL1L, KAT6B, KAZN, KCND2, KCNIP4, KCNJ3, KCTD8, KDM2A, KDM4C, KDM6A, KIAA0319, KIAA1328, KIDINS220, KIF1B, KIF21A, KIF9-AS1, KLC1,
KLHL24, KLHL32, KMT2A, KMT2C, KMT2E, KSR2, KTN1, LARGE1, LDLRAD4, LIMCH1, LINC-PINT, LINGO1, LOC100506990, LOC102724356, LOC105376066, LOC105377866, LOC642776, LONP2, LRBA, LRPPRC, LRRC37A3, LRRC4C, LRRFIP2, LRRTM4, LUC7L,
LUC7L3, MACROD2, MAGI1, MAP1B, MAP2, MAP2K4, MAP2K5, MAP4, MAP4K3, MAP4K4, MAP4K5, MAP7, MAPK1, MAPK8, MAPRE2, MAPT, MARCHF6, MARK3, MAST4, MATR3, MBD5, MBNL1, MDM4, MED13, MED13L,
MEF2A, MEF2C, MEG3, MEGF9, METTL15, MGA, MIR100HG, MIR3936HG, MIR9-2HG, MKLN1, MLLT10, MLLT3, MON2, MPDZ, MSRA, MT-CO1, MT-CO2, MT-CO3, MT-CYB, MT-ND1, MT-ND2, MT-ND4, MTCH1, MTDH, MTMR3,
MTR, MXI1, MYCBP2, MYO6, MYO9A, MYRIP, N4BP2L2, NALCN, NALF1, NAP1L1, NBAS, NBEA, NBEAL1, NCAM1, NCKAP1, NCOA2, NCOR1, NDFIP1, NEGR1, NEK1, NF1, NFAT5, NFIX, NIPBL, NKTR,
NME7, NOVA1, NPDC1, NPEPPS, NPIPB4, NR2F1-AS1, NR3C1, NR4A2, NRCAM, NRF1, NSD1, NSD3, NSMCE2, NT5C2, NTRK3, NUBPL, NUMB, NUTM2B-AS1, OCIAD1, OFD1, OGA, OSBPL1A, OSBPL3, OSBPL6, OSBPL9,
OTUD7A, OXR1, PACS1, PAFAH1B1, PAN3, PAXBP1, PBRM1, PCBP2, PCCA, PCGF5, PCM1, PCNX1, PDCD6IP, PDE4D, PDE4DIP, PDS5A, PEBP1, PHACTR1, PHC3, PHF14, PHF21A, PHF3, PHIP, PIAS1, PIBF1,
PICALM, PIK3R1, PJA2, PKN2, PLCB1, PLEKHA5, POGZ, POU2F1, PPA2, PPARGC1A, PPFIA2, PPM1L, PPP1R12A, PPP1R9A, PPP2CB, PPP2R5C, PPP3CA, PPP3CB, PPP6R2, PPP6R3, PREPL, PRICKLE2, PRKACB, PRKCE, PRKN,
PRNP, PRRC2C, PTBP2, PTEN, PTK2, PTPN4, PTPRA, PTPRD, PTPRG, PUM2, R3HDM1, RAB28, RAB3GAP1, RAB7A, RABGAP1, RABGAP1L, RABGEF1, RALGAPA1, RALGAPA2, RAPGEF2, RAPGEF6, RASA1, RB1, RBFOX2, RBM25,
RBM26, RBM39, RBM5, RBM6, RCN2, RCOR3, RELCH, REPS1, RERE, REV3L, RFX7, RGL1, RGS7, RHOT1, RIMKLB, RNF115, RNF130, RNPC3, RNR2, ROCK1, ROCK2, RPRD2, RPS15, RSRP1, RTN1,
RTN3, RTN4, RUFY3, RUNX1T1, SARAF, SBF2, SCAPER, SCLT1, SCMH1, SDCCAG8, SEC24B, SEC62, SELENOW, SENP6, SENP7, SEPTIN11, SEPTIN2, SEPTIN7, SERGEF, SETD2, SETD5, SFPQ, SGMS1, SHPRH, SIK2,
SIK3, SIPA1L1, SKP1, SLC22A17, SLC25A12, SLC26A3, SLC35F1, SLC38A1, SLC44A1, SLC6A1, SLMAP, SMARCA2, SMC5, SMYD3, SNAP25, SNAP91, SOBP, SON, SOS1, SPAG9, SPECC1, SPIDR, SPIN1, SPIRE1, SPPL3,
SPTAN1, SPTBN1, SREBF2, SREK1, SRGAP3, SRPK2, SRSF1, SRSF11, SRSF5, SSBP2, SSH2, ST7, STAG1, STAU2, STXBP5, STXBP5L, SUGP2, SUPT3H, SYNE1, SYT1, TAF15, TANC2, TAOK1, TAOK3, TAX1BP1,
TBC1D22A, TBC1D5, TBCK, TBL1XR1, TCF12, TCF25, TENM1, TENT2, THRB, TIA1, TJP1, TLK1, TMBIM6, TMCC1, TMEM131, TMEM132B, TMEM135, TMEM161B-DT, TMEM178B, TMEM232, TMEM259, TNKS, TNRC6A, TNRC6B, TNRC6C,
TOP1, TRA2A, TRAF3IP2-AS1, TRAPPC9, TRIM2, TRIM9, TRIO, TRIP12, TRPC1, TRPM7, TSC22D1, TSPAN3, TSPAN5, TSPAN7, TTBK2, TTC14, TTC17, TTC28, TTC3, TUT4, TXNRD1, U2SURP, UBE2D3, UBE2E2, UBE2H,
UBE2K, UBR1, UBR2, UBR3, UBR4, UBR5, UGGT2, ULK4, UNC5D, UPF3A, UQCRC2, USP34, USP47, VPS13B, VPS13C, VPS13D, VPS45, VTI1A, VWA8, WAC, WDFY3, WDPCP, WDR17, WDR59, WDR7,
WDR70, WNK1, WNK2, WSB1, XPO1, XPR1, YWHAE, ZC3H11A, ZC3H12B, ZDHHC17, ZDHHC21, ZEB1, ZEB2, ZFAND3, ZFPM2, ZFR, ZFYVE16, ZMYM2, ZMYND11, ZNF207, ZNF248, ZNF254, ZNF280D, ZNF292, ZNF407,
ZNF518A, ZNF532, ZNF609, ZNF638, ZNF644, ZNF704, ZNF782
